Organism: Homo sapiens
Source: miEAA, NPInter mature

microRNAs (8):
hsa-miR-106a-3p hsa-miR-106b-3p hsa-miR-136-3p hsa-miR-20b-3p hsa-miR-488-3p hsa-miR-519d-3p hsa-miR-526b-3p hsa-miR-93-3p

microRNA set: AC024082.3
